MTPAP (Homo sapiens): relations recorded in curated interaction databases

MTPAP interacts with AARS2 (BioGRID) [PMID 34079125]; ACTL6B (BioGRID) [PMID 33961781]; ADIPOQ (BioGRID) [PMID 33961781]; ARPC5 (BioGRID) [PMID 33961781]; ATG16L1 (BioGRID) [PMID 30196744]; ATG4A (BioGRID) [PMID 33961781]; AZI2 (BioGRID) [PMID 21903422]; BRD1 (BioGRID) [PMID 31753913]; C10orf88 (BioGRID) [PMID 33961781]; CALCOCO2 (IntAct/BioGRID) [PMID 21903422, 28514442, 29146913, 30309841, 33961781]; CALM1 (BioGRID) [PMID 33961781]; CALM2 (BioGRID) [PMID 33961781]; CALM3 (BioGRID) [PMID 33961781]; CALML3 (BioGRID) [PMID 33961781]; CCNF (BioGRID) [PMID 36114006]; CD79A (IntAct/BioGRID) [PMID 28514442, 33961781]; CDC42 (BioGRID) [PMID 31871319]; CFTR (IntAct) [PMID 36012204]; CLEC16A (BioGRID) [PMID 36538041]; CLK1 (BioGRID) [PMID 34133714]; CLPP (BioGRID) [PMID 31056398, 32628020]; COX8A (BioGRID) [PMID 34079125]; CS (BioGRID) [PMID 32877691, 34079125]; CUL3 (BioGRID) [PMID 35563538]; DCAF8L2 (BioGRID) [PMID 33961781].
MTPAP interacts with DDHD1 (BioGRID) [PMID 33961781]; DDRGK1 (BioGRID) [PMID 32807901]; DHX30 (BioGRID) [PMID 32877691]; DIMT1 (BioGRID) [PMID 27684187]; DMRTB1 (BioGRID) [PMID 34133714]; DYNLL1 (IntAct/BioGRID) [PMID 20360068, 26496610, 27173435, 35271311]; DYNLL2 (IntAct/BioGRID) [PMID 27173435, 33961781, 35271311]; DYNLT1 (BioGRID) [PMID 28718761]; EID1 (IntAct/BioGRID) [PMID 28514442]; ELAVL1 (BioGRID) [PMID 19322201]; EMILIN1 (IntAct/BioGRID) [PMID 28514442, 33961781]; ESR1 (IntAct/BioGRID) [PMID 31527615]; ESR2 (BioGRID) [PMID 29509190]; FAHD1 (BioGRID) [PMID 33961781]; FAM174A (BioGRID) [PMID 33961781]; FASTKD2 (BioGRID) [PMID 32877691]; FASTKD5 (BioGRID) [PMID 32877691]; FBXW8 (BioGRID) [PMID 31343991]; FOXI2 (IntAct/BioGRID) [PMID 25609649]; FOXS1 (IntAct/BioGRID) [PMID 25609649]; GATD3 (BioGRID) [PMID 32877691]; GEMIN7 (BioGRID) [PMID 33961781]; GFM1 (BioGRID) [PMID 32877691]; GPR182 (BioGRID) [PMID 33961781]; GRSF1 (BioGRID) [PMID 23473034, 29395067, 32877691].
MTPAP interacts with GTF2IRD1 (BioGRID) [PMID 33961781]; HDLBP (BioGRID) [PMID 36244648]; HECTD1 (BioGRID) [PMID 33711283]; HEY1 (BioGRID) [PMID 33961781]; HOOK1 (BioGRID) [PMID 28718761]; HOOK3 (BioGRID) [PMID 28718761]; IMMP2L (IntAct/BioGRID) [PMID 31617661]; INS (BioGRID) [PMID 32457219]; JUN (IntAct) [PMID 25609649]; LAMP3 (BioGRID) [PMID 33961781]; LGALS7 (IntAct/BioGRID) [PMID 28514442, 33961781]; LGALS7B (IntAct/BioGRID) [PMID 28514442, 33961781]; LGALS8 (BioGRID) [PMID 33961781]; LIN28A (IntAct) [PMID 34816099]; LMNB1 (BioGRID) [PMID 34079125]; LRP1 (IntAct/BioGRID) [PMID 28514442, 33961781]; LRPPRC (BioGRID) [PMID 32877691]; LRRC25 (BioGRID) [PMID 33961781]; MAPRE1 (BioGRID) [PMID 35271311]; METTL17 (BioGRID) [PMID 32877691]; MGARP (BioGRID) [PMID 33961781]; MRPL11 (BioGRID) [PMID 32877691]; MRPL58 (IntAct/BioGRID) [PMID 20186120, 32877691]; MRPS12 (BioGRID) [PMID 32877691]; MRRF (BioGRID) [PMID 32877691].
MTPAP interacts with MTERF3 (BioGRID) [PMID 32877691]; MTIF2 (BioGRID) [PMID 32877691]; MTIF3 (BioGRID) [PMID 32877691]; MTRES1 (BioGRID) [PMID 32877691]; MTRF1 (BioGRID) [PMID 32877691]; MTRF1L (BioGRID) [PMID 32877691]; MTRFR (BioGRID) [PMID 32877691]; MYC (BioGRID) [PMID 29467282]; NCL (BioGRID) [PMID 27049334]; NEDD8-MDP1 (BioGRID) [PMID 33961781]; NF2 (BioGRID) [PMID 26549023]; NFKB1 (BioGRID) [PMID 27609421]; NIN (BioGRID) [PMID 28718761]; NINL (BioGRID) [PMID 26485645]; NPM1 (IntAct/BioGRID) [PMID 26496610]; NR2C2 (BioGRID) [PMID 30463901]; OBSL1 (BioGRID) [PMID 31343991]; OPTN (BioGRID) [PMID 33545068]; PARL (IntAct/BioGRID) [PMID 31617661]; PDHA1 (BioGRID) [PMID 34079125]; PEX3 (BioGRID) [PMID 34079125]; PLEKHA4 (BioGRID) [PMID 31091453]; PRKN (BioGRID) [PMID 35256949, 35509820]; PRKRA (BioGRID) [PMID 33961781]; PRMT6 (BioGRID) [PMID 33961781].
MTPAP interacts with PTK2 (BioGRID) [PMID 34079125]; RAC2 (BioGRID) [PMID 31871319]; RAF1 (BioGRID) [PMID 36244648]; RARA (BioGRID) [PMID 26496610]; RHOA (BioGRID) [PMID 31871319]; RHOD (BioGRID) [PMID 31871319]; RHOF (BioGRID) [PMID 31871319]; RHOG (BioGRID) [PMID 31871319]; RHOH (BioGRID) [PMID 31871319]; RHOJ (BioGRID) [PMID 31871319]; RIPK4 (IntAct/BioGRID) [PMID 26972000]; RND2 (BioGRID) [PMID 31871319]; RNF113A (BioGRID) [PMID 35819319]; RNF123 (BioGRID) [PMID 29676528]; RNF4 (BioGRID) [PMID 29180619]; RPL10 (IntAct/BioGRID) [PMID 26496610]; RPS6KA1 (BioGRID) [PMID 31678930]; RPS6KA2 (BioGRID) [PMID 31678930]; RRP8 (BioGRID) [PMID 33961781]; SLIRP (BioGRID) [PMID 32877691]; SOX2 (BioGRID) [PMID 34732716]; SPACA1 (BioGRID) [PMID 26186194]; SSBP1 (BioGRID) [PMID 32877691]; STK25 (BioGRID) [PMID 26186194]; SURF6 (BioGRID) [PMID 33961781].
MTPAP interacts with TBK1 (IntAct/BioGRID) [PMID 21903422]; TBRG4 (BioGRID) [PMID 32877691]; TEFM (BioGRID) [PMID 32877691]; TFAM (BioGRID) [PMID 32877691]; THBS3 (IntAct/BioGRID) [PMID 26186194, 28514442, 33961781]; TIPARP (BioGRID) [PMID 35439318]; TRAP1 (BioGRID) [PMID 34079125]; TRAV20 (BioGRID) [PMID 33961781]; TRIM28 (BioGRID) [PMID 29955894]; TRIM66 (BioGRID) [PMID 31753913]; TRIM67 (BioGRID) [PMID 36215168]; TRMU (BioGRID) [PMID 33961781]; TRUB2 (BioGRID) [PMID 32877691]; TSFM (BioGRID) [PMID 32877691]; TSPYL6 (IntAct/BioGRID) [PMID 28514442]; VSIG4 (BioGRID) [PMID 33961781]; VWA5A (IntAct/BioGRID) [PMID 28514442, 33961781]; VWA8 (BioGRID) [PMID 32877691]; WWP2 (BioGRID) [PMID 31048545]; YARS2 (BioGRID) [PMID 33961781]; YBEY (IntAct/BioGRID) [PMID 28514442, 33961781]; ZC3H18 (BioGRID) [PMID 29298432]; ZNF333 (BioGRID) [PMID 33961781]; ZRANB1 (BioGRID) [PMID 35944360].